microRNA set: INO80D
Species: Homo sapiens
Database: miEAA, miRTarBase mature

microRNAs (63):
hsa-miR-4484 hsa-miR-520b-3p hsa-miR-181d-5p hsa-miR-520c-3p hsa-miR-338-5p hsa-miR-186-3p hsa-miR-323a-3p hsa-miR-4275 hsa-miR-302b-3p hsa-miR-3121-3p hsa-miR-7153-3p hsa-miR-519b-3p hsa-miR-582-3p hsa-miR-520e-3p hsa-miR-141-5p hsa-miR-302e hsa-miR-6757-5p hsa-miR-5588-3p hsa-miR-369-3p hsa-miR-124-3p hsa-miR-5582-5p hsa-miR-193b-3p hsa-miR-302c-3p hsa-miR-135a-3p hsa-miR-373-3p
hsa-miR-2114-5p hsa-miR-4511 hsa-miR-340-5p hsa-miR-101-3p hsa-miR-181b-5p hsa-miR-3922-3p hsa-miR-302d-3p hsa-miR-520a-3p hsa-miR-181a-5p hsa-miR-200c-3p hsa-miR-27a-3p hsa-miR-548an hsa-miR-6768-3p hsa-miR-16-5p hsa-miR-3176 hsa-miR-6504-3p hsa-miR-519c-3p hsa-miR-372-3p hsa-miR-320a-3p hsa-miR-5003-3p hsa-miR-3133 hsa-miR-153-5p hsa-miR-1305 hsa-miR-8084 hsa-miR-519a-3p
hsa-miR-2681-5p hsa-miR-520d-3p hsa-miR-144-3p hsa-miR-200b-3p hsa-miR-193a-3p hsa-miR-302a-3p hsa-miR-181c-5p hsa-miR-342-3p hsa-miR-429 hsa-miR-128-3p hsa-miR-1229-3p hsa-miR-1277-5p hsa-miR-582-5p
